wwox
Homo sapiens, Harmonizome dataset GeneRIF Biological Term Annotations

WW domain containing oxidoreductase. This gene encodes a member of the short-chain dehydrogenases/reductases (SDR) protein family. This gene spans the FRA16D common chromosomal fragile site and appears to function as a tumor suppressor gene. Expression of the encoded protein is able to induce apoptosis, while defects in this gene are associated with multiple types of cancer. Disruption of this gene is also associated with autosomal recessive spinocerebellar ataxia 12. Disruption of a similar gene in mouse results in impaired steroidogenesis, additionally suggesting a metabolic function for the protein. Alternative splicing results in multiple transcript variants. [provided by RefSeq, May 2014] (NCBI Entrez Gene Database, 51741)

Set type: biological term
Association: gene-biological term associations from literature-supported statements describing functions of genes
Measurement: association by literature curation

Genes (34):
TNK2 FHIT WWTR1 CYLD BMI1 CTNNB1 SLC4A4 SENP2 ERBB2 CDH1 TP73 GLI1 MYC MYO18A BBC3 SMAD3 TFAP2C EZR MET STAT3 ENTREP3 NBEA AR PVT1 IGF1
TMEM207 E2F1 WWOX ZFHX3 SFMBT1 YAP1 ERBB4 MAPK8 RUNX2
